Organism: Rattus norvegicus
Source: Gene Ontology annotations
Aspect: molecular function
Evidence codes: IEA electronic annotation; ISO sequence orthology

Genes annotated directly (1):
- Shpk: enables, IEA; ISO

GO term: sedoheptulokinase activity
Catalysis of the reaction: ATP + sedoheptulose = ADP + 2 H+ + sedoheptulose 7-phosphate.
Identifier: GO:0050277
Parent terms: is a kinase activity; is a phosphotransferase activity, alcohol group as acceptor
